Compound: Toluidine Blue O
Species: Homo sapiens
Database: DSigDB
Evidence: text mining of abstracts

Genes named with it (39):
- AQP4 (aquaporin 4): PMID 23801614, 23801614, 21488209, 19900492, 19900492
- BCL2 (BCL2 apoptosis regulator): PMID 21660678, 24620979, 23543150, 23824099, 20458997
- BTF3P11 (basic transcription factor 3 pseudogene 11): PMID 22680299, 24321069, 22512027, 24316289, 23895836, 24126801
- CASP3 (caspase 3): PMID 21073708, 21660678, 24620979, 22237475, 23543150, 20458997
- CCN2 (cellular communication network factor 2): PMID 22097728, 22097728, 23951098, 23951098, 23951098, 23951098
- CD34 (CD34 molecule): PMID 23892847, 24430556, 23361271, 22952092, 20819773, 20458997
- CD4 (CD4 molecule): PMID 23120942, 22521200, 21084098, 20727018, 21829471
- CEACAM1 (CEA cell adhesion molecule 1): PMID 22790332, 24482790, 22490219, 23171658, 20152952, 23895836
- CMA1 (chymase 1): PMID 22968338, 20353910, 20840581, 20840581, 22089109
- COL2A1 (collagen type II alpha 1 chain): PMID 22588408, 20349039, 24368571, 23951098, 20694970
- CSPG4 (chondroitin sulfate proteoglycan 4): PMID 22826948, 23493060, 23596688, 23427501, 20690028, 20349039
- CXXC1 (CXXC finger protein 1): PMID 20635044, 22040560, 22790332, 21108645, 23895836, 24200069
- ENO1 (enolase 1): PMID 23905382, 20443104, 21321997, 21753036, 19010069, 20078389
- FGF13 (fibroblast growth factor 13): PMID 21452358, 24617289, 23546871, 19900492, 24126801
- FN1 (fibronectin 1): PMID 20692134, 21073985, 21749202, 24171348, 21795064, 21332186
- GFAP (glial fibrillary acidic protein): PMID 21823204, 22453746, 22143495, 23801614, 23905382, 24308181
- HBA1 (hemoglobin subunit alpha 1): PMID 23992783, 22790437, 22486765, 20843106, 21039027, 21166694
- IGFBP1 (insulin like growth factor binding protein 1): PMID 23746913, 23255055, 23255055, 24617289, 22608213, 21226365
- IL4 (interleukin 4): PMID 21354904, 20167057, 23370094, 24373406, 23253436, 23840142
- IL6 (interleukin 6): PMID 23710240, 21354904, 23553622, 24828842, 20964845, 20964845
- INS (insulin): PMID 20467808, 23555604, 23738312, 20722070, 20450658, 20078389
- KIT (KIT proto-oncogene, receptor tyrosine kinase): PMID 22716258, 20412546, 20738800, 20026668, 22313574, 22313574
- MMP13 (matrix metallopeptidase 13): PMID 21750784, 21351610, 21351610, 23614573, 23951098, 24481743
- MMP3 (matrix metallopeptidase 3): PMID 23675280, 21750784, 23614573, 24463128, 24463128, 21972422
- MMP9 (matrix metallopeptidase 9): PMID 21624254, 21624254, 20557403, 22343171, 20883688, 23614573
- MPO (myeloperoxidase): PMID 20467808, 20698148, 21302706, 22137543, 21114500, 22937382
- NGF (nerve growth factor): PMID 21192836, 21211438, 19937255, 24620979, 22871377
- PCNA (proliferating cell nuclear antigen): PMID 21442762, 19686328, 23614573, 23408428, 21057164
- PPARG (peroxisome proliferator activated receptor gamma): PMID 24885337, 23951201, 20127412, 21227468, 20078389
- PTPRC (protein tyrosine phosphatase receptor type C): PMID 20026668, 21069261, 22137543, 20458997, 23546871, 21139696
- S100A1 (S100 calcium binding protein A1): PMID 22453746, 23897353, 20738800, 19863635, 20443104, 21753036
- SLC25A20 (solute carrier family 25 member 20): PMID 22698586, 22698586, 23801614, 24086839, 24298384, 24851695
- SOX9 (SRY-box transcription factor 9): PMID 21377725, 23596688, 24178804, 21452358, 21069261, 23334238
- TLR4 (toll like receptor 4): PMID 24200058, 24131845, 24131845, 23984978, 23984978, 22336013
- TNF (tumor necrosis factor): PMID 21624254, 21795064, 22796537, 20848892, 20848892, 24828842
- TP53 (tumor protein p53): PMID 22716258, 24819053, 21660678, 23595304, 24868229
- TPSD1 (tryptase delta 1): PMID 20934709, 22968338, 23006460, 20353910, 22117967, 21914290
- VEGFA (vascular endothelial growth factor A): PMID 21303664, 22790437, 22486765, 20819773, 21898422, 24980232
- VIM (vimentin): PMID 23505735, 24430556, 22952092, 21753036, 24444665
